GO term: neuromedin U binding
Species: Mus musculus
Database: Gene Ontology annotations
Description: Interacting selectively and non-covalently and stoichiometrically with neuromedin U, a hypothalamic peptide involved in energy homeostasis and stress responses.
Identifier: GO:0042924
Synonyms: NMU binding
Parent terms: is a neuropeptide binding
Aspect: molecular function
Evidence codes: IEA electronic annotation; ISO sequence orthology

Genes annotated directly (2):
- Nmur2 (neuromedin U receptor 2): enables, IEA; ISO
- Nmur1 (neuromedin U receptor 1): enables, ISO
